Organism: Xenopus tropicalis
Source: Gene Ontology annotations
Aspect: biological process
Evidence codes: IBA biological aspect of ancestor; IEA electronic annotation; IMP mutant phenotype; ISS sequence or structural similarity

Genes annotated directly (4):
- ddx3x (DEAD-box helicase 3 X-linked): acts upstream of or within, IMP (has input rac1) PMID:33318149
- LOC100495598 (uncharacterized LOC100495598): involved in, IBA
- tdrd7 (tudor domain containing 7): acts upstream of or within, ISS
- trim71 (tripartite motif containing 71, E3 ubiquitin protein ligase): involved in, IBA

Genes annotated directly: acts upstream of or within, IEA (4):
pum2, mettl16, rida, pum1

Further genes annotated to more specific terms (177):
pkr2, eif3k, rc3h1, klhl25, fmr1, tut4, habp4, pabpc1l, secisbp2, LOC101733112, cnot2, nanos3, tnrc6b, eefsec, malsu1, nucleolin, mrpl4, nck2, eif2ak1, cnbp, eif2s1, dcp2, cpeb4, tnrc6a, dazl,
parn, bzw2, pabpn1l, igf2bp3, ogfod1, cnot8, eif2ak3, ireb2, blvrb, cpeb2, syncrip, jmjd4, khnyn, naf1, trmt9bl, plekhn1, paip2b, dicer1, tbrg4, upf3a, sepsecs, mrpl13, pum3, tent5c, trnau1ap,
rbm24, ago4, ago3, mov10, nck1, lsm14a, fastkd1, lsm1, pabpc4, nanos2, patl1, fastkd3, zcchc17, samd4b, zar1l2, LOC101730948, elavl4, pym1, tent4b, cirbp, mettl14, meioc.2, pan3, rwdd3, larp1,
eef2k, msi2, mif4gd, etf1, rack1, trub2, tnrc6c, msi1, bzw1, dus3l, qtman, alkbh1, patl2, nsun2, zar1, paip1, fxr1, impact-B, tut1, eif4enif1, gigyf1, larp4, nanos1, cyfip1, mrpl1,
prr16, uqcc2, srp9, cpeb1, LOC100496184, ythdf2, cnot7, tent5d, ctif, zfp36, dcp1b, pabpc1, eif4g2, zfp36l2l.2, zc3h14, dap, secisbp2l, fastkd5, zfp36l2l, lrpprc, ythdf1, upf3b, larp4b, cpeb3, XB5951253,
ncbp1, ago2, elavl1, XB5726464, shfl, guf1, fastkd2, cnot6l, eif2ak2, zcchc4, lin28a, cnot9, LOC100488959, eif5a2, rmnd1, zfp36l2, carhsp1, mtg1, eif2ak4, sh3bgrl, dis3l2, ssb, impact, mettl18, tut7,
alkbh5, dazap1, zc3h12a, zc3h12b, eif4ebp2, zc3h12c, frx1l, samd4a, dnd1, tent5b, helz, larp1b, ythdf3, csde1, cnot3, zfp36l1, zar1l, dcp1a, khsrp, ddx6, cnot1, dhx29, dcps, rpl13a, gigyf2,
gcn1, pan2

GO term: post-transcriptional regulation of gene expression
Any process that modulates the frequency, rate or extent of gene expression after the production of an RNA transcript.
Identifier: GO:0010608
Synonyms: posttranscriptional regulation of gene expression
Parent terms: is a regulation of gene expression
Child terms with annotated genes: regulation of translation (108); post-transcriptional gene silencing (14); regulation of RNA stability (82)
